Organism: Canis lupus familiaris
Source: Gene Ontology annotations
Aspect: biological process
Evidence codes: IBA biological aspect of ancestor; IEA electronic annotation

Genes annotated directly (4):
- RAD21 (RAD21 cohesin complex component): involved in, IEA
- PDIK1L (PDLIM1 interacting kinase 1 like): involved in, IBA
- GTPBP4 (GTP binding protein 4): involved in, IEA
- HEXIM2 (HEXIM P-TEFb complex subunit 2): involved in, IEA

Genes annotated directly: involved in, IBA; IEA (4):
- A0A8I3S1N2
- GPR132 (G protein-coupled receptor 132)
- PKMYT1 (protein kinase, membrane associated tyrosine/threonine 1)
- WEE1 (WEE1 G2 checkpoint kinase)

Further genes annotated to more specific terms (44):
ABRAXAS1, ATM, ATR, BABAM1, BABAM2, BLM, BRCA1, BRSK1, CDC6, CDK1, CDK5RAP3, CHFR, CHMP4C, CLSPN, DONSON, DTL, ETAA1, FOXN3, FUNDC2, HUS1, IER3, INIP, INTS3, LOC119877459, LOC610150,
MRE11, MRNIP, NABP1, NABP2, NAE1, NBN, NOP53, ORC1, PABIR3, PLK1, RAD17, RINT1, TAOK2, TICRR, TOPBP1, UIMC1, VPS4A, ZFYVE19, ZNF830

GO term: negative regulation of G2/M transition of mitotic cell cycle
Any signaling pathway that decreases or inhibits the activity of a cell cycle cyclin-dependent protein kinase to modulate the switch from G2 phase to M phase of the mitotic cell cycle.
Identifier: GO:0010972
Synonyms: negative regulation of mitotic entry
Parent terms: is a regulation of G2/M transition of mitotic cell cycle; is a negative regulation of mitotic cell cycle phase transition; is a negative regulation of cell cycle G2/M phase transition
Regulates: negatively regulates G2/M transition of mitotic cell cycle
Child terms with annotated genes: mitotic G2/M transition checkpoint (41); mitotic cytokinesis checkpoint signaling (3)
